sister chromatid segregation
Mus musculus, Gene Ontology annotations

The cell cycle process in which sister chromatids are organized and then physically separated and apportioned to two or more sets.

Identifier: GO:0000819
Parent terms: is a chromosome organization; is a nuclear chromosome segregation
Child terms with annotated genes: mitotic sister chromatid segregation (145); sister chromatid biorientation (3)
Aspect: biological process
Evidence codes: IBA biological aspect of ancestor; IEA electronic annotation; ISO sequence orthology; ISS sequence or structural similarity

Genes annotated directly (3):
- Lats1 (large tumor suppressor): involved in, ISS; IEA; ISO
- Top2a (topoisomerase (DNA) II alpha): involved in, IBA
- Top2b (topoisomerase (DNA) II beta): involved in, IBA

Further genes annotated to more specific terms (146):
- Cdt1 (chromatin licensing and DNA replication factor 1)
- Map10 (microtubule-associated protein 10)
- Map9 (microtubule-associated protein 9)
- 1700009N14Rik (RIKEN cDNA 1700009N14 gene)
- Knstrn (kinetochore-localized astrin/SPAG5 binding)
- Tex14 (testis expressed gene 14 intercellular bridge forming factor)
- Sirt1 (sirtuin 1)
- Dctn2 (dynactin 2)
- Kif22 (kinesin family member 22)
- Kifc1 (kinesin family member C1)
- Kif3b (kinesin family member 3B)
- Ska2 (spindle and kinetochore associated complex subunit 2)
- Akap8l (A kinase anchor protein 8-like)
- Ran (RAN, member RAS oncogene family)
- Tpx2 (TPX2, microtubule-associated)
- Wapl (WAPL cohesin release factor)
- Bccip (BRCA2 and CDKN1A interacting protein)
- Rangrf (RAN guanine nucleotide release factor)
- Golga2 (golgin A2)
- Ncapd3 (non-SMC condensin II complex, subunit D3)
- Atf6b (activating transcription factor 6 beta)
- Spag5 (sperm associated antigen 5)
- Kif2a (kinesin family member 2A)
- Ankrd53 (ankyrin repeat domain 53)
- Khdc3 (KH domain containing 3, subcortical maternal complex member)
- Kat5 (K(lysine) acetyltransferase 5)
- Cenpc1 (centromere protein C1)
- Chmp1b (charged multivesicular body protein 1B)
- Abraxas1 (BRCA1 A complex subunit)
- Zfp207 (zinc finger protein 207)
- Kif18a (kinesin family member 18A)
- Cep192 (centrosomal protein 192)
- Rhoa (ras homolog family member A)
- Nipbl (NIPBL cohesin loading factor)
- Kif23 (kinesin family member 23)
- Wrap73 (WD repeat containing, antisense to Trp73)
- Phf13 (PHD finger protein 13)
- Champ1 (chromosome alignment maintaining phosphoprotein 1)
- Smc2 (structural maintenance of chromosomes 2)
- Tubg1 (tubulin, gamma 1)
- Ccdc61 (coiled-coil domain containing 61)
- Prc1 (protein regulator of cytokinesis 1)
- Cltc (clathrin heavy chain)
- Katnb1 (katanin p80 (WD40-containing) subunit B 1)
- Kifc5b (kinesin family member C5B)
- H3f3c (H3 histone, family 3C)
- Uhrf1 (ubiquitin-like, containing PHD and RING finger domains, 1)
- Cdc23 (CDC23 cell division cycle 23)
- Seh1l (SEH1-like (S. cerevisiae)
- Kpnb1 (karyopherin subunit beta 1)
- Cdc20 (cell division cycle 20)
- Kansl1 (KAT8 regulatory NSL complex subunit 1)
- Nup62 (nucleoporin 62)
- Clasp2 (CLIP associating protein 2)
- Mapre1 (microtubule-associated protein, RP/EB family, member 1)
- Mis12 (MIS12 kinetochore complex component)
- Stag1 (STAG1 cohesin complex component)
- Ncapg (non-SMC condensin I complex, subunit G)
- Ncapg2 (non-SMC condensin II complex, subunit G2)
- Mybl2 (Myb proto-oncogene like 2)
- Ndc80 (NDC80 kinetochore complex component)
- Chmp4c (charged multivesicular body protein 4C)
- Kif18b (kinesin family member 18B)
- Chmp7 (charged multivesicular body protein 7)
- Chmp5 (charged multivesicular body protein 5)
- Kif15 (kinesin family member 15)
- Chmp6 (charged multivesicular body protein 6)
- Nsl1 (NSL1, MIS12 kinetochore complex component)
- Cit (citron)
- Clasp1 (CLIP associating protein 1)
- Becn1 (beclin 1, autophagy related)
- Eml3 (echinoderm microtubule associated protein like 3)
- Birc5 (baculoviral IAP repeat-containing 5)
- Kif14 (kinesin family member 14)
- Abraxas2 (BRISC complex subunit)
- Arhgef10 (Rho guanine nucleotide exchange factor 10)
- Rab11a (RAB11A, member RAS oncogene family)
- Tubg2 (tubulin, gamma 2)
- Pinx1 (PIN2/TERF1 interacting, telomerase inhibitor 1)
- Spice1 (spindle and centriole associated protein 1)
- Rasl2-9 (RAS-like, family 2, locus 9)
- Psrc1 (proline/serine-rich coiled-coil 1)
- Nek2 (NIMA (never in mitosis gene a)-related expressed kinase 2)
- Kif4 (kinesin family member 4)
- Poldip2 (polymerase (DNA-directed), delta interacting protein 2)
- Plk1 (polo like kinase 1)
- Smc1a (structural maintenance of chromosomes 1A)
- Stag2 (STAG2 cohesin complex component)
- Mzt1 (mitotic spindle organizing protein 1)
- Ccdc66 (coiled-coil domain containing 66)
- Spdl1 (spindle apparatus coiled-coil protein 1)
- Kif11 (kinesin family member 11)
- Snhg15 (small nucleolar RNA host gene 15)
- Misp (mitotic spindle positioning)
- Ccnb1 (cyclin B1)
- Ppp2r1a (protein phosphatase 2, regulatory subunit A, alpha)
- Chmp1a (charged multivesicular body protein 1A)
- Chmp3 (charged multivesicular body protein 3)
- Kntc1 (kinetochore associated 1)
- Rrs1 (ribosome biogenesis regulator 1)
- Ska1 (spindle and kinetochore associated complex subunit 1)
- Akap8 (A kinase anchor protein 8)
- Chmp2b (charged multivesicular body protein 2B)
- Chmp2a (charged multivesicular body protein 2A)
- Rb1 (RB transcriptional corepressor 1)
- Kansl3 (KAT8 regulatory NSL complex subunit 3)
- Lsm14a (LSM14A mRNA processing body assembly factor)
- Ckap2l (cytoskeleton associated protein 2-like)
- Prickle1 (prickle planar cell polarity protein 1)
- Ncapd2 (non-SMC condensin I complex, subunit D2)
- Nudc (nudC nuclear distribution protein)
- Ncaph2 (non-SMC condensin II complex, subunit H2)
- Incenp (inner centromere protein)
- Aaas (achalasia, adrenocortical insufficiency, alacrimia)
- Espl1 (extra spindle pole bodies 1, separase)
- Kat2b (K(lysine) acetyltransferase 2B)
- Ttk (Ttk protein kinase)
- Cenpi (centromere protein I)
- Knl1 (kinetochore scaffold 1)
- Ino80 (INO80 complex subunit)
- Zwint (ZW10 interactor)
- Cenpe (centromere protein E)
- Dis3l2 (DIS3 like 3'-5' exoribonuclease 2)
- Zw10 (zw10 kinetochore protein)
- Mad1l1 (MAD1 mitotic arrest deficient 1-like 1)
- Mad2l1 (MAD2 mitotic arrest deficient-like 1)
- Pibf1 (progesterone immunomodulatory binding factor 1)
- Vps4a (vacuolar protein sorting 4A)
- Nusap1 (nucleolar and spindle associated protein 1)
- Smc4 (structural maintenance of chromosomes 4)
- Flna (filamin, alpha)
- Cenpa (centromere protein A)
- Ncaph (non-SMC condensin I complex, subunit H)
- Nuf2 (NUF2, NDC80 kinetochore complex component)
- Cul3 (cullin 3)
- Aurkb (aurora kinase B)
- Racgap1 (Rac GTPase-activating protein 1)
- Cdca8 (cell division cycle associated 8)
- Ska3 (spindle and kinetochore associated complex subunit 3)
- Vps4b (vacuolar protein sorting 4B)
- Klhl22 (kelch-like 22)
- Kif2c (kinesin family member 2C)
- Arhgap33os (Rho GTPase activating protein 33, opposite strand)
- Chek2 (checkpoint kinase 2)
- Smc3 (structural maintenance of chromosomes 3)
- Eml4 (echinoderm microtubule associated protein like 4)
